# lateral head epidermis primordium (part 1 of 2)

Organism: Drosophila melanogaster
Source: Alliance of Genome Resources curated wild-type expression

A(n) primordium that develops into some lateral head epidermis.

Genes expressed here (455):
- Cdk7: (embryonic stage 10, RNA in situ); (embryonic stage 9, RNA in situ)
- Wnt4: (embryonic stage 9, RNA in situ); (embryonic stage 10, RNA in situ)
- Aos1: (embryonic stage 9, RNA in situ); (embryonic stage 10, RNA in situ)
- Med: (embryonic stage 10, RNA in situ); (embryonic stage 9, RNA in situ)
- kuk: (embryonic stage 10, RNA in situ); (embryonic stage 9, RNA in situ)
- Ctr9: (embryonic stage 9, RNA in situ); (embryonic stage 10, RNA in situ)
- danr: (embryonic stage 10, RNA in situ); (embryonic stage 9, RNA in situ)
- wdn: (embryonic stage 9, RNA in situ); (embryonic stage 10, RNA in situ)
- ATPsynG: (embryonic stage 9, RNA in situ); (embryonic stage 10, RNA in situ)
- CG8001: (embryonic stage 10, RNA in situ); (embryonic stage 9, RNA in situ)
- Rbbp5: (embryonic stage 9, RNA in situ); (embryonic stage 10, RNA in situ)
- for: (embryonic stage 12, RNA in situ); (embryonic stage 9, RNA in situ); 2 more
- link: (embryonic stage 9, RNA in situ); (embryonic stage 10, RNA in situ)
- cic: (embryonic stage 10, RNA in situ); (embryonic stage 9, RNA in situ)
- ogre: (embryonic stage 11, RNA in situ); (embryonic stage 12, RNA in situ)
- CycA: (embryonic stage 9, RNA in situ); (embryonic stage 10, RNA in situ)
- Hou: (embryonic stage 10, RNA in situ); (embryonic stage 9, RNA in situ)
- ktub: (embryonic stage 10, RNA in situ); (embryonic stage 9, RNA in situ)
- mab-21: (embryonic stage 10, RNA in situ); (embryonic stage 9, RNA in situ)
- Zn72D: (embryonic stage 10, RNA in situ); (embryonic stage 9, RNA in situ)
- bnb: (embryonic stage 10, RNA in situ); (embryonic stage 9, RNA in situ)
- E(spl)m3-HLH: (embryonic stage 12, RNA in situ); (embryonic stage 9, RNA in situ); 2 more
- Map60: (embryonic stage 10, RNA in situ); (embryonic stage 9, RNA in situ)
- scra: (embryonic stage 10, RNA in situ); (embryonic stage 9, RNA in situ)
- hkb: (embryonic stage 10, RNA in situ); (embryonic stage 9, RNA in situ)
- fd102C: (embryonic stage 9, RNA in situ); (embryonic stage 10, RNA in situ)
- NetA: (embryonic stage 9, RNA in situ); (embryonic stage 10, RNA in situ)
- bi: (embryonic stage 10, RNA in situ); (embryonic stage 9, RNA in situ)
- nkd: (embryonic stage 12, RNA in situ); (embryonic stage 11, RNA in situ)
- Doc3: (embryonic stage 9, RNA in situ); (embryonic stage 10, RNA in situ)
- yem: (embryonic stage 10, RNA in situ); (embryonic stage 9, RNA in situ)
- pnt: (embryonic stage 11, RNA in situ); (embryonic stage 10, RNA in situ); 2 more
- Delta: (embryonic stage 10, RNA in situ); (embryonic stage 9, RNA in situ)
- CycB: (embryonic stage 9, RNA in situ); (embryonic stage 10, RNA in situ)
- Rbf2: (embryonic stage 10, RNA in situ); (embryonic stage 9, RNA in situ)
- CG12592: (embryonic stage 9, RNA in situ); (embryonic stage 10, RNA in situ)
- homer: (embryonic stage 9, RNA in situ); (embryonic stage 10, RNA in situ)
- achi: (embryonic stage 10, RNA in situ); (embryonic stage 9, RNA in situ)
- pxb: (embryonic stage 10, RNA in situ); (embryonic stage 9, RNA in situ)
- aurB: (embryonic stage 9, RNA in situ); (embryonic stage 10, RNA in situ)
- pzg: (embryonic stage 9, RNA in situ); (embryonic stage 10, RNA in situ)
- CG11696 (uncharacterized protein): (embryonic stage 10, RNA in situ); (embryonic stage 9, RNA in situ)
- sip2: (embryonic stage 10, RNA in situ); (embryonic stage 9, RNA in situ)
- CG12420: (embryonic stage 12, RNA in situ); (embryonic stage 11, RNA in situ); 2 more
- croc: (embryonic stage 9, RNA in situ); (embryonic stage 10, RNA in situ)
- Btk: (embryonic stage 9, RNA in situ); (embryonic stage 10, RNA in situ)
- Hsp27: (embryonic stage 11, RNA in situ); (embryonic stage 12, RNA in situ)
- Iswi: (embryonic stage 9, RNA in situ); (embryonic stage 10, RNA in situ)
- Ptr: (embryonic stage 10, RNA in situ); (embryonic stage 9, RNA in situ); 2 more
- Ptpmeg: (embryonic stage 9, RNA in situ); (embryonic stage 10, RNA in situ)
- Sarm: (embryonic stage 11, RNA in situ); (embryonic stage 12, RNA in situ)
- Sirup: (embryonic stage 9, RNA in situ); (embryonic stage 10, RNA in situ)
- ncd: (embryonic stage 10, RNA in situ); (embryonic stage 9, RNA in situ)
- insv: (embryonic stage 10, RNA in situ); (embryonic stage 9, RNA in situ)
- L: (embryonic stage 9, RNA in situ); (embryonic stage 10, RNA in situ)
- E(spl)m5-HLH: (embryonic stage 11, RNA in situ); (embryonic stage 10, RNA in situ); 2 more
- Cdc6: (embryonic stage 10, RNA in situ); (embryonic stage 9, RNA in situ)
- trn: (embryonic stage 10, RNA in situ); (embryonic stage 9, RNA in situ)
- RPA2: (embryonic stage 9, RNA in situ); (embryonic stage 10, RNA in situ)
- CG1663: (embryonic stage 10, RNA in situ); (embryonic stage 9, RNA in situ)
- Orc6: (embryonic stage 9, RNA in situ); (embryonic stage 10, RNA in situ)
- Coop: (embryonic stage 9, RNA in situ); (embryonic stage 10, RNA in situ)
- CG11755: (embryonic stage 10, RNA in situ); (embryonic stage 9, RNA in situ)
- CG4230: (embryonic stage 10, RNA in situ); (embryonic stage 9, RNA in situ)
- D: (embryonic stage 12, RNA in situ); (embryonic stage 10, RNA in situ); 2 more
- Hacl: (embryonic stage 10, RNA in situ); (embryonic stage 9, RNA in situ)
- CG3097: (embryonic stage 10, RNA in situ); (embryonic stage 12, RNA in situ); 2 more
- CG12391: (embryonic stage 9, RNA in situ); (embryonic stage 10, RNA in situ)
- CG42342 (uncharacterized protein): (embryonic stage 11, RNA in situ); (embryonic stage 12, RNA in situ); 2 more
- dlp: (embryonic stage 9, RNA in situ); (embryonic stage 11, RNA in situ); 2 more
- Grip84: (embryonic stage 11, RNA in situ); (embryonic stage 12, RNA in situ)
- borr: (embryonic stage 10, RNA in situ); (embryonic stage 9, RNA in situ)
- nop5: (embryonic stage 9, RNA in situ); (embryonic stage 10, RNA in situ)
- corto: (embryonic stage 10, RNA in situ); (embryonic stage 9, RNA in situ)
- nrv2: (embryonic stage 10, RNA in situ); (embryonic stage 9, RNA in situ)
- mago (mago nashi): (embryonic stage 9, RNA in situ); (embryonic stage 10, RNA in situ)
- in (inturned): (embryonic stage 9, RNA in situ); (embryonic stage 10, RNA in situ)
- dve (defective proventriculus): (embryonic stage 10, RNA in situ); (embryonic stage 9, RNA in situ)
- CG7800: (embryonic stage 9, RNA in situ); (embryonic stage 10, RNA in situ)
- toy: (embryonic stage 10, RNA in situ); (embryonic stage 9, RNA in situ)
- CG30427 (uncharacterized protein): (embryonic stage 9, RNA in situ); (embryonic stage 10, RNA in situ)
- mad2: (embryonic stage 10, RNA in situ); (embryonic stage 9, RNA in situ)
- Rrp1: (embryonic stage 9, RNA in situ); (embryonic stage 10, RNA in situ)
- Cyt-b5: (embryonic stage 10, RNA in situ); (embryonic stage 12, RNA in situ); 2 more
- grn: (embryonic stage 9, RNA in situ); (embryonic stage 10, RNA in situ)
- CG14561: (embryonic stage 9, RNA in situ); (embryonic stage 10, RNA in situ)
- Ran: (embryonic stage 9, RNA in situ); (embryonic stage 10, RNA in situ)
- XNP: (embryonic stage 10, RNA in situ); (embryonic stage 9, RNA in situ)
- CenG1A: (embryonic stage 9, RNA in situ); (embryonic stage 10, RNA in situ)
- CG32066: (embryonic stage 10, RNA in situ); (embryonic stage 9, RNA in situ)
- halo: (embryonic stage 9, RNA in situ); (embryonic stage 10, RNA in situ)
- pita (pita): (embryonic stage 9, RNA in situ); (embryonic stage 10, RNA in situ)
- RalGPS: (embryonic stage 10, RNA in situ); (embryonic stage 9, RNA in situ)
- Pdcd4: (embryonic stage 9, RNA in situ); (embryonic stage 10, RNA in situ)
- hng2: (embryonic stage 10, RNA in situ); (embryonic stage 9, RNA in situ)
- DnaJ-1 (DnaJ-like-1): (embryonic stage 12, RNA in situ); (embryonic stage 11, RNA in situ)
- Letm1: (embryonic stage 11, RNA in situ); (embryonic stage 12, RNA in situ)
- Orc2: (embryonic stage 10, RNA in situ); (embryonic stage 9, RNA in situ)
- tsl: (embryonic stage 10, RNA in situ); (embryonic stage 9, RNA in situ)
- CG9514: (embryonic stage 10, RNA in situ); (embryonic stage 9, RNA in situ)
- l(1)sc: (embryonic stage 9, RNA in situ); (embryonic stage 10, RNA in situ)
- sti (sticky): (embryonic stage 10, RNA in situ); (embryonic stage 9, RNA in situ)
- E2f1: (embryonic stage 10, RNA in situ); (embryonic stage 9, RNA in situ)
- cutlet: (embryonic stage 10, RNA in situ); (embryonic stage 9, RNA in situ)
- CG3732: (embryonic stage 10, RNA in situ); (embryonic stage 9, RNA in situ)
- Rtel1: (embryonic stage 9, RNA in situ); (embryonic stage 10, RNA in situ)
- MED17: (embryonic stage 10, RNA in situ); (embryonic stage 9, RNA in situ)
- Sce (Sex combs extra): (embryonic stage 9, RNA in situ); (embryonic stage 10, RNA in situ)
- tkv: (embryonic stage 9, RNA in situ); (embryonic stage 10, RNA in situ)
- Ndfip: (embryonic stage 10, RNA in situ); (embryonic stage 9, RNA in situ)
- RNaseX25: (embryonic stage 10, RNA in situ); (embryonic stage 9, RNA in situ)
- brk: (embryonic stage 10, RNA in situ); (embryonic stage 12, RNA in situ); 2 more
- CG7457: (embryonic stage 10, RNA in situ); (embryonic stage 9, RNA in situ)
- Traf4: (embryonic stage 10, RNA in situ); (embryonic stage 9, RNA in situ)
- bora: (embryonic stage 10, RNA in situ); (embryonic stage 12, RNA in situ); 2 more
- CG11164: (embryonic stage 10, RNA in situ); (embryonic stage 9, RNA in situ)
- CG12708: (embryonic stage 9, RNA in situ); (embryonic stage 10, RNA in situ)
- REPTOR: (embryonic stage 9, RNA in situ); (embryonic stage 10, RNA in situ)
- trbl: (embryonic stage 9, RNA in situ); (embryonic stage 10, RNA in situ)
- CG4452: (embryonic stage 9, RNA in situ); (embryonic stage 10, RNA in situ)
- fj: (embryonic stage 10, RNA in situ); (embryonic stage 9, RNA in situ)
- Neu2 (Neuroectoderm-expressed 2): (embryonic stage 9, RNA in situ); (embryonic stage 10, RNA in situ)
- CG14722: (embryonic stage 10, RNA in situ); (embryonic stage 9, RNA in situ)
- Mnt: (embryonic stage 9, RNA in situ); (embryonic stage 10, RNA in situ)
- mod(mdg4): (embryonic stage 9, RNA in situ); (embryonic stage 10, RNA in situ)
- CG8483: (embryonic stage 12, RNA in situ); (embryonic stage 11, RNA in situ)
- comm2 (comm2): (embryonic stage 9, RNA in situ); (embryonic stage 10, RNA in situ)
- MESR3: (embryonic stage 9, RNA in situ); (embryonic stage 10, RNA in situ)
- ZAP3: (embryonic stage 9, RNA in situ); (embryonic stage 10, RNA in situ)
- CG2915: (embryonic stage 10, RNA in situ); (embryonic stage 9, RNA in situ)
- Nrt: (embryonic stage 10, RNA in situ); (embryonic stage 9, RNA in situ)
- REG: (embryonic stage 9, RNA in situ); (embryonic stage 10, RNA in situ)
- E(spl)m8-HLH: (embryonic stage 12, RNA in situ); (embryonic stage 11, RNA in situ); 2 more
- Doc2 (Dorsocross2): (embryonic stage 10, RNA in situ); (embryonic stage 9, RNA in situ)
- hang: (embryonic stage 9, RNA in situ); (embryonic stage 10, RNA in situ)
- porin: (embryonic stage 9, RNA in situ); (embryonic stage 10, RNA in situ)
- hb: (embryonic stage 9, RNA in situ); (embryonic stage 10, RNA in situ)
- chn: (embryonic stage 9, RNA in situ); (embryonic stage 10, RNA in situ)
- HGTX: (embryonic stage 9, RNA in situ); (embryonic stage 10, RNA in situ)
- Adgf-A: (embryonic stage 10, RNA in situ); (embryonic stage 9, RNA in situ)
- Mcm5: (embryonic stage 10, RNA in situ); (embryonic stage 9, RNA in situ)
- Cdk1: (embryonic stage 10, RNA in situ); (embryonic stage 9, RNA in situ)
- dpr20: (embryonic stage 9, RNA in situ); (embryonic stage 10, RNA in situ)
- sd: (embryonic stage 9, RNA in situ); (embryonic stage 10, RNA in situ)
- Alh: (embryonic stage 10, RNA in situ); (embryonic stage 9, RNA in situ)
- frj: (embryonic stage 10, RNA in situ); (embryonic stage 9, RNA in situ)
- CG10479: (embryonic stage 9, RNA in situ); (embryonic stage 10, RNA in situ)
- CG11791: (embryonic stage 9, RNA in situ); (embryonic stage 10, RNA in situ)
- CG43693: (embryonic stage 10, RNA in situ); (embryonic stage 9, RNA in situ)
- TfAP-2: (embryonic stage 9, RNA in situ); (embryonic stage 10, RNA in situ)
- slp2: (embryonic stage 10, RNA in situ); (embryonic stage 9, RNA in situ)
- pros (prospero): (embryonic stage 10, RNA in situ); (embryonic stage 9, RNA in situ)
- Tsp: (embryonic stage 10, RNA in situ); (embryonic stage 9, RNA in situ)
- CG17724: (embryonic stage 9, RNA in situ); (embryonic stage 10, RNA in situ)
- Mes2: (embryonic stage 9, RNA in situ); (embryonic stage 10, RNA in situ)
- E(spl)m2-BFM: (embryonic stage 10, RNA in situ); (embryonic stage 9, RNA in situ)
- Uba1: (embryonic stage 9, RNA in situ); (embryonic stage 10, RNA in situ)
- Ama: (embryonic stage 10, RNA in situ); (embryonic stage 9, RNA in situ)
- sn: (embryonic stage 9, RNA in situ); (embryonic stage 10, RNA in situ)
- RhoGEF4: (embryonic stage 10, RNA in situ); (embryonic stage 9, RNA in situ)
- Doc1: (embryonic stage 10, RNA in situ); (embryonic stage 9, RNA in situ)
- Sf3b6: (embryonic stage 9, RNA in situ); (embryonic stage 10, RNA in situ)
- en: (embryonic stage 11, RNA in situ); (embryonic stage 10, RNA in situ); 2 more
- mRpL45: (embryonic stage 10, RNA in situ); (embryonic stage 9, RNA in situ)
- spi: (embryonic stage 11, RNA in situ); (embryonic stage 12, RNA in situ)
- gcm: (embryonic stage 12, RNA in situ); (embryonic stage 11, RNA in situ)
- SRPK: (embryonic stage 10, RNA in situ); (embryonic stage 9, RNA in situ)
- CG5235: (embryonic stage 10, RNA in situ); (embryonic stage 9, RNA in situ)
- CG4951: (embryonic stage 9, RNA in situ); (embryonic stage 10, RNA in situ)
- lov: (embryonic stage 10, RNA in situ); (embryonic stage 9, RNA in situ)
- zf30C: (embryonic stage 10, RNA in situ); (embryonic stage 9, RNA in situ)
- Sf3b2: (embryonic stage 10, RNA in situ); (embryonic stage 9, RNA in situ)
- cas: (embryonic stage 9, RNA in situ); (embryonic stage 10, RNA in situ)
- Diap1: (embryonic stage 9, RNA in situ); (embryonic stage 10, RNA in situ)
- Toll-6: (embryonic stage 10, RNA in situ); (embryonic stage 9, RNA in situ)
- cathD: (embryonic stage 10, RNA in situ); (embryonic stage 9, RNA in situ)
- dachs: (embryonic stage 11, RNA in situ); (embryonic stage 12, RNA in situ)
- CG1416: (embryonic stage 11, RNA in situ); (embryonic stage 12, RNA in situ)
- esg (escargot): (embryonic stage 9, RNA in situ); (embryonic stage 10, RNA in situ); 2 more
- RhoGAP18B: (embryonic stage 12, RNA in situ); (embryonic stage 11, RNA in situ)
- Akap200: (embryonic stage 12, RNA in situ); (embryonic stage 11, RNA in situ)
- esn: (embryonic stage 11, RNA in situ); (embryonic stage 12, RNA in situ); 2 more
- RapGAP1: (embryonic stage 10, RNA in situ); (embryonic stage 9, RNA in situ)
- Pop2: (embryonic stage 10, RNA in situ); (embryonic stage 9, RNA in situ)
- Snr1: (embryonic stage 10, RNA in situ); (embryonic stage 9, RNA in situ)
- IntS4: (embryonic stage 10, RNA in situ); (embryonic stage 9, RNA in situ)
- chinmo: (embryonic stage 10, RNA in situ); (embryonic stage 9, RNA in situ)
- SMC2: (embryonic stage 9, RNA in situ); (embryonic stage 10, RNA in situ)
- RanGAP: (embryonic stage 9, RNA in situ); (embryonic stage 10, RNA in situ)
- Sema5c: (embryonic stage 11, RNA in situ); (embryonic stage 9, RNA in situ); 2 more
- rept: (embryonic stage 10, RNA in situ); (embryonic stage 9, RNA in situ)
- insc: (embryonic stage 11, RNA in situ); (embryonic stage 12, RNA in situ); 2 more
- CalpA (Calpain-A): (embryonic stage 10, RNA in situ); (embryonic stage 9, RNA in situ)
- D19A: (embryonic stage 12, RNA in situ); (embryonic stage 11, RNA in situ)
- RnpS1: (embryonic stage 10, RNA in situ); (embryonic stage 9, RNA in situ)
- CG6693: (embryonic stage 10, RNA in situ); (embryonic stage 9, RNA in situ)
- seq: (embryonic stage 10, RNA in situ); (embryonic stage 9, RNA in situ)
- Sgsh: (embryonic stage 12, RNA in situ); (embryonic stage 11, RNA in situ)
- RhoGEF3: (embryonic stage 9, RNA in situ); (embryonic stage 10, RNA in situ)
- CG1440: (embryonic stage 9, RNA in situ); (embryonic stage 10, RNA in situ)
- GstS1: (embryonic stage 10, RNA in situ); (embryonic stage 9, RNA in situ)
- dpa (disc proliferation abnormal): (embryonic stage 9, RNA in situ); (embryonic stage 10, RNA in situ)
- B-H2: (embryonic stage 9, RNA in situ); (embryonic stage 10, RNA in situ); 2 more
- dbo: (embryonic stage 9, RNA in situ); (embryonic stage 10, RNA in situ)
- loco: (embryonic stage 11, RNA in situ); (embryonic stage 12, RNA in situ)
- pod1: (embryonic stage 10, RNA in situ); (embryonic stage 9, RNA in situ)
- dpn: (embryonic stage 11, RNA in situ); (embryonic stage 12, RNA in situ)
- Lint-O: (embryonic stage 10, RNA in situ); (embryonic stage 9, RNA in situ)
- Gnf1: (embryonic stage 9, RNA in situ); (embryonic stage 10, RNA in situ)
- Gdi: (embryonic stage 9, RNA in situ); (embryonic stage 10, RNA in situ)
- velo (veloren): (embryonic stage 9, RNA in situ); (embryonic stage 10, RNA in situ)
- Tet: (embryonic stage 9, RNA in situ); (embryonic stage 10, RNA in situ)
- CG8312: (embryonic stage 9, RNA in situ); (embryonic stage 10, RNA in situ)
- Spc105R (Spc105-related): (embryonic stage 10, RNA in situ); (embryonic stage 9, RNA in situ); 2 more
- timeout: (embryonic stage 9, RNA in situ); (embryonic stage 10, RNA in situ)
- Esp: (embryonic stage 10, RNA in situ); (embryonic stage 12, RNA in situ); 2 more
- Boh1: (embryonic stage 10, RNA in situ); (embryonic stage 9, RNA in situ)
- skl: (embryonic stage 10, RNA in situ); (embryonic stage 9, RNA in situ)
- btd: (embryonic stage 12, RNA in situ); (embryonic stage 9, RNA in situ); 2 more
- Orct2: (embryonic stage 12, RNA in situ); (embryonic stage 9, RNA in situ); 2 more
- Awh: (embryonic stage 9, RNA in situ); (embryonic stage 10, RNA in situ)
- Nhe2: (embryonic stage 9, RNA in situ); (embryonic stage 10, RNA in situ)
- msps: (embryonic stage 10, RNA in situ); (embryonic stage 9, RNA in situ)
- Pak: (embryonic stage 12, RNA in situ); (embryonic stage 10, RNA in situ); 2 more
- La: (embryonic stage 9, RNA in situ); (embryonic stage 10, RNA in situ)
- nerfin-1: (embryonic stage 10, RNA in situ); (embryonic stage 9, RNA in situ)
- Bili: (embryonic stage 10, RNA in situ); (embryonic stage 9, RNA in situ); 2 more
- Blimp-1: (embryonic stage 9, RNA in situ); (embryonic stage 10, RNA in situ)
- Sdc: (embryonic stage 10, RNA in situ); (embryonic stage 9, RNA in situ)

Identifier: FBbt:00014203
Parent terms: is a developing embryonic structure; is a head epidermis primordium; is a anterior ectoderm derivative; part of extended germ band embryo; part of dorsal closure embryo
